GO term: glucuronoside transport
Species: Rattus norvegicus
Database: Gene Ontology annotations
Description: The directed movement of glucuronosides into, out of or within a cell, or between cells, by means of some agent such as a transporter or pore. Glucuronosides are any compound formed by combination of glycosidic linkage of a hydroxy compound (e.g. an alcohol or a saccharide) with the anomeric carbon atom of glucuronate.
Identifier: GO:0015779
Synonyms: glucuronide transport
Parent terms: is a glycoside transport
Aspect: biological process
Evidence codes: IEA electronic annotation; ISO sequence orthology

Genes annotated directly (2):
- Abcc3 (ATP binding cassette subfamily C member 3): involved in, IEA
- Abcc2 (ATP binding cassette subfamily C member 2): acts upstream of or within, ISO
